Complement Activation
Homo sapiens, miEAA, miRPathDB WikiPathways mature

microRNAs (4):
- hsa-miR-3200-5p
- hsa-miR-3692-3p
- hsa-miR-4539
- hsa-miR-518c-5p
